Organism: Rattus norvegicus
Source: Gene Ontology annotations
Aspect: biological process
Further genes annotated only to more specific terms: 726
Evidence codes: IDA direct assay; IEA electronic annotation; ISO sequence orthology

Genes annotated directly (6):
- Fabp1 (fatty acid binding protein 1): acts upstream of or within, ISO
- Rasd1 (ras related dexamethasone induced 1): involved in, IDA PMID:11086993
- Pdpk1 (3-phosphoinositide dependent protein kinase-1): involved in, ISO
- Traf6 (TNF receptor associated factor 6): involved in, IEA
- Plin5 (perilipin 5): acts upstream of or within, ISO
- Nfkb2 (nuclear factor kappa B subunit 2): involved in, IEA

GO term: intracellular signaling cassette
An intracellular signaling module that is part of larger signaling pathways that can be initiated either intracellularly or by cell surface receptors. Intracellular signaling cassettes are discrete signaling units that are often shared by multiple signaling pathways.
Identifier: GO:0141124
Synonyms: intracellular signaling cascade; intracellular signaling module
Parent terms: is a intracellular signal transduction
Child terms with annotated genes: MAPK cascade (175); canonical NF-kappaB signal transduction (48); small GTPase-mediated signal transduction (231); calcium-mediated signaling (165); nitric oxide-cGMP-mediated signaling (15); non-canonical NF-kappaB signal transduction (20); phosphatidylinositol 3-kinase/protein kinase B signal transduction (71); SMAD protein signal transduction (28); integrated stress response signaling (18); cAMP/PKA signal transduction (23); phospholipase C/protein kinase C signal transduction (6)
